# positive regulation of cell-cell adhesion mediated by integrin

Organism: Bos taurus
Source: Gene Ontology annotations
Aspect: biological process
Evidence codes: IBA biological aspect of ancestor; IEA electronic annotation

Any process that activates or increases the frequency, rate, or extent of cell-cell adhesion mediated by integrin.

Genes annotated directly (4):
- CCL5 (C-C motif chemokine ligand 5): involved in, IEA
- PIEZO1 (piezo type mechanosensitive ion channel component 1): involved in, IEA
- PODXL (podocalyxin like): involved in, IBA
- SKAP1 (src kinase associated phosphoprotein 1): involved in, IEA

Identifier: GO:0033634
Synonyms: positive regulation of cell-cell adhesion mediated by integrin complex
Parent terms: is a positive regulation of cell-cell adhesion; is a positive regulation of cell adhesion mediated by integrin; is a regulation of cell-cell adhesion mediated by integrin
Regulates: positively regulates cell-cell adhesion mediated by integrin
